hsa-miR-3122
Homo sapiens, Harmonizome dataset TargetScan Predicted Conserved microRNA Targets

Link: http://www.targetscan.org/cgi-bin/targetscan/vert_70/targetscan.cgi?mirg=hsa-miR-3122
Set type: microRNA
Association: target gene-microRNA associations predicted using conserved miRNA seed sequences
Measurement: association by computational motif search

Genes (153):
CAVIN3, ELOA, APOA4, PSMC4, VSNL1, SHPRH, USP48, BBS7, DELE1, SMAD2, PLEKHS1, ATP2C1, RFX2, SLC28A3, YWHAQ, GOT1, GCSAM, HNRNPA3, CDK19, WDR7, RUSC1, NEDD1, ANKRD52, CTBP2, FNDC4,
TCHP, PDK3, SRGAP2, CELF1, AFF1, DOCK3, PJA2, XPO4, NPTX1, COG5, ESR1, MEX3C, ZIC1, OST4, CACNA1B, TRPS1, PCDH10, CBL, CALM3, ENY2, MEGF9, NRK, UBTF, RASSF8, MAP2K3,
NKD1, TMEM41A, HUWE1, FOXP1, LZTS3, SERBP1, OLFM1, ALKBH5, CAPS, SYNC, UBN2, AKAP6, PAN2, CORO1C, ZNF740, GPT2, ANKRD17, MAP3K2, MRPS25, TRAF4, SMURF1, SZRD1, FAM117A, HMGN5, CTNNB1,
ZNF654, CNGB3, HOOK3, GPBP1L1, PLN, KDM7A, RAB29, TM9SF3, UBQLN4, FLT1, SHMT1, SELENOT, CBX2, GPC6, ARMCX5-GPRASP2, GPRASP2, KCTD16, NEK6, KCMF1, ANK3, FAM114A1, SCML2, CPPED1, WASF2, TPBGL,
LIN28A, CTDSP2, DCTN5, SMARCC1, ESRRG, FRMPD4, MXD1, TUSC3, EFNA5, IRF1, GRIA1, BCAT2, FAM167A, SNPH, LIMD2, FBXO41, MED13, ZNF385A, SP8, MARVELD1, C8orf44-SGK3, SGK3, KMT2D, DKK2, TENM4,
ZNF518A, SORBS1, LIN54, HIP1, MED1, SP7, DCBLD2, PRR14L, CDKN2B, CREBZF, POU2F1, RAB14, MTMR3, MIDEAS, CBX5, TMEM178B, NSD1, CRAMP1, MBNL3, PAIP2B, CALN1, ZNF704, CPD, KLF13, KCNN3,
MKLN1, TNRC6B, CBX7
